M1-prime segment of membrane-expressed IgE (M1 IgE)
Therapeutic Target Database, clinical trial target



Drugs by highest clinical status
Phase 2: Anti-M1 prime
